Organism: Rattus norvegicus
Source: Gene Ontology annotations
Aspect: cellular component
Evidence codes: IBA biological aspect of ancestor; IEA electronic annotation; ISO sequence orthology; ISS sequence or structural similarity; TAS traceable author statement

Genes annotated directly (5):
- Mbd3 (methyl-CpG binding domain protein 3): part of, IEA
- Dnttip1 (deoxynucleotidyltransferase, terminal, interacting protein 1): part of, ISS; ISO
- Kdm3b (lysine demethylase 3B): part of, IEA
- Hdac7: part of, TAS PMID:12711221
- Hint1 (histidine triad nucleotide binding protein 1): part of, ISS; ISO

Genes annotated directly: part of, ISO (13):
- Cbx5 (chromobox 5)
- Hdac10
- Hdac11
- Hdac2
- Hdac6
- Mecom (MDS1 and EVI1 complex locus)
- Ncor1 (nuclear receptor co-repressor 1)
- Ncor2 (nuclear receptor co-repressor 2)
- Nrip1 (nuclear receptor interacting protein 1)
- Rbbp4 (RB binding protein 4, chromatin remodeling factor)
- Rbbp4l1 (RB binding protein 4, chromatin remodeling factor like 1)
- Zfp217 (zinc finger protein 217)
- Zfp541 (zinc finger protein 541)

Genes annotated directly: part of, IBA; ISO (6):
- Hdac4
- Tbl1x (transducin (beta)-like 1 X-linked)
- Tbl1xr1 (TBL1X/Y related 1)
- Sap30l (SAP30-like)
- Hdac3
- Mideas

Genes annotated directly: part of, IEA; ISO (11):
- Hdac1
- Mbd2 (methyl-CpG binding domain protein 2)
- Mier1 (MIER1 transcriptional regulator)
- Mier2 (MIER family member 2)
- Mta2 (metastasis associated 1 family, member 2)
- Phf21a (PHD finger protein 21A)
- Rbbp7 (RB binding protein 7, chromatin remodeling factor)
- Rere (arginine-glutamic acid dipeptide repeats)
- Sap30 (Sin3A associated protein 30)
- Satb2 (SATB homeobox 2)
- Sin3a (SIN3 transcription regulator family member A)

Genes annotated directly: part of, IBA (6):
- Trerf1 (transcriptional regulating factor 1)
- Mbd3l1 (methyl-CpG binding domain protein 3-like 1)
- Rcor1 (REST corepressor 1)
- Hdac5
- Rcor2 (REST corepressor 2)
- Hdac8

Further genes annotated to more specific terms (35):
- Kmt2e (lysine methyltransferase 2E)
- Chd4 (chromodomain helicase DNA binding protein 4)
- Suds3 (SIN3A corepressor complex component SDS3)
- Cdk2ap2 (cyclin-dependent kinase 2 associated protein 2)
- Kat5 (lysine acetyltransferase 5)
- Ing3 (inhibitor of growth family, member 3)
- Actr6 (actin related protein 6)
- Cdk2ap1 (cyclin-dependent kinase 2 associated protein 1)
- Phf12 (PHD finger protein 12)
- Gatad2b (GATA zinc finger domain containing 2B)
- Anp32e (acidic nuclear phosphoprotein 32 family member E)
- Znhit1 (zinc finger, HIT-type containing 1)
- Ruvbl2 (RuvB-like AAA ATPase 2)
- Mta3 (metastasis associated 1 family, member 3)
- Chd5 (chromodomain helicase DNA binding protein 5)
- Hdac1l
- Sin3b (SIN3 transcription regulator family member B)
- Csnk2a1 (casein kinase 2 alpha 1)
- Ep400 (E1A binding protein p400)
- Chd3 (chromodomain helicase DNA binding protein 3)
- Gatad2a (GATA zinc finger domain containing 2A)
- Ruvbl1 (RuvB-like AAA ATPase 1)
- Mta1 (metastasis associated 1)
- Srcap (Snf2-related CREBBP activator protein)
- Brd8 (bromodomain containing 8)
- Trrap (transformation/transcription domain-associated protein)
- Ing2 (inhibitor of growth family, member 2)
- Sinhcaf (SIN3-HDAC complex associated factor)
- Morf4l1 (mortality factor 4 like 1)
- Vps72 (vacuolar protein sorting 72 homolog)
- Dmap1 (DNA methyltransferase 1-associated protein 1)
- Sall1 (spalt-like transcription factor 1)
- Setd5 (SET domain containing 5)
- Cfdp1 (chromatin remodeling protein CFDP1)
- Brms1 (BRMS1, transcriptional repressor and anoikis regulator)

GO term: histone deacetylase complex
A protein complex that possesses histone deacetylase activity.
Identifier: GO:0000118
Synonyms: HDAC complex
Parent terms: is a nuclear protein-containing complex; is a catalytic complex; part of nucleoplasm
Child terms with annotated genes: Swr1 complex (14); NuRD complex (19); Set3 complex (2); Rpd3L-Expanded complex (2); Sin3-type complex (11)
